LINC02516
Homo sapiens, Enrichr library lncHUB lncRNA Co-Expression

Set type: genes whose expression correlates most with the named gene across public RNA-seq samples
Resource: https://amp.pharm.mssm.edu/lnchub/

Genes (100):
POU5F2, BDP1, TAS2R3, ZNF546, ZBTB37, GLS, CLOCK, TAS2R31, CCDC66, SLC9C1, ZNF678, CCDC30, DENND1B, ANKRD36, OCLM, WDR74, ARHGEF38, POTED, BRWD1, DNAH14, RC3H1, ANKAR, MON2, TAS2R20, GPR52,
ZNF717, GARIN6, SPATA6L, VMP1, OR14A2, NUFIP2, C5orf63, SNX13, VPS13B, GDAP2, FPGT-TNNI3K, ZNF141, KRABD5, UBN2, CLHC1, TAS2R30, N4BP2L2, VPS13C, ANKRD26, FAM227A, PHC3, ZNF460, CPLANE1, ZBED6, TAS2R46,
INTU, TAS2R4, TRIM13, SHPRH, ZNF91, TAS2R19, ZC3H11A, LRBA, OR13G1, ZNF493, ZNF891, ZNF587B, MAP3K2, OR1L6, NOTCH2NLA, TAS2R50, WFDC13, KIAA0825, CEP350, TTC6, AFF4, PBOV1, PATJ, PGGT1B, BLTP1,
ADAM20, ZNF124, MBD5, ZNF407, TOR1AIP2, HAPSTR1, ANGEL2, BAZ2B, TAS2R13, CCDC7, MYSM1, ASH1L, RCOR3, ANKRD30A, GREB1L, RO60, SREK1, ANKRD36B, INO80D, ZDHHC21, ZNF484, ZBTB41, ANKRD36C, BCLAF3, ANKRD50
